Transcription factor: IRF2 (interferon regulatory factor 2) (part 2 of 3)
Species: Homo sapiens
Database: TFLink, small- and large-scale evidence

Targets, continued:
GPR137, GPR137C, GPR146, GPR148, GPR155, GPR158, GPR160, GPR162, GPR17, GPR176, GPR180, GPR19, GPR21, GPR3, GPR32, GPR33, GPR35, GPR37L1, GPR39, GPR6, GPR63, GPRC5B, GPRC5C, GPS1, GPS2,
GPSM3, GPT, GPT2, GPX1, GPX2, GPX3, GPX4, GPX5, GRAMD1C, GRAMD4, GRB2, GRB7, GREB1, GRHPR, GRIA2, GRIFIN, GRIK4, GRIN1, GRIN2C, GRIN3B, GRINA, GRIPAP1, GRK2, GRK3, GRK4,
GRK5, GRK6, GRM1, GRM2, GRM8, GRN, GRPEL1, GRPEL2, GRSF1, GRTP1, GRWD1, GRXCR1, GSDMB, GSDMD, GSE1, GSK3A, GSK3B, GSKIP, GSN, GSPT1, GSR, GSS, GSTA4, GSTCD, GSTK1,
GSTM2, GSTM3, GSTM4, GSTO1, GSTO2, GSTP1, GSTZ1, GSX1, GTF2A1, GTF2A2, GTF2B, GTF2E1, GTF2E2, GTF2F1, GTF2F2, GTF2H1, GTF2H2C, GTF2H3, GTF2H4, GTF2I, GTF2IRD1, GTF3A, GTF3C1, GTF3C2, GTF3C3,
GTF3C4, GTF3C5, GTF3C6, GTPBP1, GTPBP10, GTPBP2, GTPBP3, GTPBP4, GTPBP6, GTPBP8, GTSE1, GTSF1, GUCD1, GUCY1A2, GUF1, GUK1, GULP1, GUSB, GVQW3, GXYLT1, GXYLT2, GYPC, GYS1, GZF1, H1-10,
H1-2, H1-4, H2AC11, H2AC12, H2AC20, H2AC21, H2AC25, H2AC4, H2AC6, H2AC7, H2AX, H2AZ1, H2AZ2, H2BC11, H2BC12, H2BC13, H2BC15, H2BC17, H2BC21, H2BC26, H2BC4, H2BC5, H2BC9, H3-3A, H3C1,
H4C1, H6PD, HAAO, HABP4, HACD1, HACD2, HACE1, HACL1, HADH, HADHA, HADHB, HAGH, HAL, HAPSTR1, HARBI1, HARS1, HARS2, HASPIN, HAT1, HAUS1, HAUS2, HAUS3, HAUS4, HAUS5, HAUS6,
HAUS7, HAUS8, HAVCR1, HAX1, HBD, HBEGF, HBP1, HBQ1, HBS1L, HCCS, HCFC1, HCFC1R1, HCFC2, HCN2, HCN3, HDAC1, HDAC10, HDAC2, HDAC3, HDAC4, HDAC5, HDAC6, HDAC7, HDAC8, HDAC9,
HDDC2, HDDC3, HDGF, HDGFL2, HDHD3, HDIP1, HDLBP, HEATR1, HEATR5A, HEATR5B, HEATR6, HEBP2, HECA, HECTD1, HECTD2, HECTD3, HECTD4, HEG1, HELB, HELLS, HELQ, HELZ, HELZ2, HEMK1, HEMK2,
HEPH, HERC1, HERC3, HERC4, HERC5, HERC6, HERPUD1, HERPUD2, HES1, HES4, HEXA, HEXD, HEXIM1, HEXIM2, HEY1, HEY2, HEYL, HFE, HFM1, HGD, HGFAC, HGH1, HGS, HGSNAT, HHAT,
HHATL, HHEX, HIBADH, HIBCH, HIC1, HIC2, HID1, HIF1A, HIF1AN, HIGD1A, HIGD2A, HIGD2B, HIKESHI, HILPDA, HINFP, HINT1, HINT2, HINT3, HIP1, HIPK1, HIPK2, HIPK3, HIRA, HIRIP3, HIVEP1,
HJURP, HJV, HLA-A, HLA-C, HLA-DMA, HLCS, HLF, HM13, HMBOX1, HMBS, HMCES, HMG20A, HMG20B, HMGA1, HMGB1, HMGB2, HMGCL, HMGCR, HMGCS1, HMGN1, HMGN2, HMGN3, HMGN4, HMGN5, HMGXB3,
HMGXB4, HMMR, HMOX1, HMOX2, HMX3, HNF1A, HNF4A, HNF4G, HNRNPA0, HNRNPA1, HNRNPA2B1, HNRNPA3, HNRNPAB, HNRNPC, HNRNPD, HNRNPDL, HNRNPF, HNRNPH1, HNRNPH2, HNRNPH3, HNRNPK, HNRNPL, HNRNPLL, HNRNPM, HNRNPR,
HNRNPU, HNRNPUL1, HNRNPUL2, HNRNPUL2-BSCL2, HOMER1, HOMER2, HOMEZ, HOOK2, HOOK3, HOXA13, HOXA4, HOXA5, HOXB2, HOXB3, HOXB4, HOXB5, HOXB6, HOXB9, HOXC10, HOXC9, HOXD12, HOXD3, HP, HP1BP3, HPCAL1,
HPD, HPF1, HPN, HPS1, HPS3, HPS4, HPS5, HPS6, HPX, HRAS, HRC, HRH3, HROB, HS1BP3, HS2ST1, HS3ST2, HS3ST3A1, HS3ST3B1, HS3ST5, HSBP1, HSBP1L1, HSCB, HSD11B1L, HSD11B2, HSD17B10,
HSD17B11, HSD17B12, HSD17B14, HSD17B2, HSD17B4, HSD17B6, HSD17B8, HSD3B7, HSDL1, HSDL2, HSF2, HSF2BP, HSF4, HSP90AA1, HSP90AB1, HSP90B1, HSPA13, HSPA14, HSPA1A, HSPA1B, HSPA1L, HSPA2, HSPA4, HSPA4L, HSPA5,
HSPA6, HSPA8, HSPA9, HSPB1, HSPB6, HSPB9, HSPBAP1, HSPBP1, HSPD1, HSPE1, HSPE1-MOB4, HSPG2, HSPH1, HTATIP2, HTATSF1, HTD2, HTR1A, HTR5A, HTRA2, HTT, HUS1, HUWE1, HVCN1, HYAL2, HYCC1,
HYCC2, HYLS1, HYOU1, IARS1, IBA57, IBTK, ICAM1, ICAM3, ICAM4, ICAM5, ICE1, ICE2, ICMT, ID1, ID2, ID3, IDE, IDH1, IDH2, IDH3A, IDH3B, IDH3G, IDI1, IDUA, IER2,
IER3, IER3IP1, IER5, IER5L, IFFO1, IFFO2, IFI27, IFI27L1, IFI30, IFI35, IFI44, IFI6, IFIH1, IFIT1, IFIT2, IFIT3, IFIT5, IFITM2, IFITM3, IFNB1, IFNGR1, IFNL1, IFRD1, IFRD2, IFT122,
IFT140, IFT172, IFT20, IFT22, IFT25, IFT38, IFT46, IFT52, IFT54, IFT56, IFT57, IFT70A, IFT70B, IFT88, IFTAP, IGBP1, IGDCC3, IGDCC4, IGF2, IGF2BP1, IGF2BP2, IGF2BP3, IGF2R, IGFBP3, IGFL4,
IGFLR1, IGHMBP2, IGKV6D-41, IGLV1-36, IGLV1-47, IGLV1-51, IGLV3-10, IGLV3-21, IGLV4-69, IGLV6-57, IGLV9-49, IGSF23, IGSF9, IK, IKBIP, IKBKB, IKBKG, IKZF2, IKZF3, IKZF4, IKZF5, IL10RA, IL10RB, IL11RA, IL12A,
IL12RB1, IL13RA1, IL15, IL15RA, IL17RA, IL17RB, IL17RC, IL17RD, IL18BP, IL18R1, IL18RAP, IL19, IL1R1, IL1RAP, IL1RN, IL2, IL20RA, IL22RA1, IL23A, IL23R, IL32, IL34, IL3RA, IL4, IL40,
IL4I1, IL4R, IL5, IL5RA, IL6R, IL6ST, IL7, ILF2, ILF3, ILK, ILKAP, ILRUN, IMMP1L, IMMP2L, IMMT, IMP3, IMP4, IMPA1, IMPA2, IMPACT, IMPDH1, IMPDH2, INAFM1, INAFM2, INAVA,
INCA1, INCENP, ING1, ING2, ING3, ING4, ING5, INHA, INHBA, INHBE, INIP, INKA1, INKA2, INO80, INO80B, INO80B-WBP1, INO80C, INO80E, INPP1, INPP4A, INPP5A, INPP5B, INPP5F, INPP5K, INPPL1,
INSIG1, INSIG2, INSR, INSRR, INTS1, INTS10, INTS11, INTS12, INTS13, INTS14, INTS15, INTS2, INTS3, INTS4, INTS5, INTS6, INTS6L, INTS7, INTS9, INVS, IP6K1, IP6K2, IPO11, IPO13, IPO4,
IPO5, IPO7, IPO8, IPO9, IPPK, IQANK1, IQCB1, IQCC, IQCE, IQCH, IQCK, IQCN, IQGAP1, IQGAP2, IQGAP3, IQSEC1, IQUB, IRAK4, IREB2, IRF1, IRF2, IRF2BP1, IRF2BP2, IRF2BPL, IRF3,
IRF5, IRF6, IRF7, IRF9, IRGQ, IRX3, IRX5, ISCA2, ISCU, ISG15, ISG20, ISG20L2, ISL2, ISLR2, ISM1, ISM2, ISOC2, IST1, ISX, ISY1, ITCH, ITFG2, ITGA2, ITGA3, ITGA5,
ITGA6, ITGA7, ITGAE, ITGAL, ITGAV, ITGB1, ITGB1BP1, ITGB2, ITGB3BP, ITGB4, ITGB5, ITGB7, ITIH1, ITIH3, ITIH5, ITK, ITLN2, ITM2B, ITM2C, ITPKA, ITPKC, ITPR1, ITPR2, ITPR3, ITPRIP,
ITPRIPL2, ITSN1, ITSN2, IVD, IVNS1ABP, IWS1, IZUMO1, IZUMO4, JADE1, JADE2, JADE3, JAG1, JAGN1, JAK1, JAK2, JAK3, JAML, JARID2, JKAMP, JMJD1C, JMJD4, JMJD6, JMJD8, JMY, JOSD2,
JPT1, JPT2, JRK, JRKL, JSRP1, JTB, JUN, JUNB, JUND, KALRN, KANK2, KANK3, KANSL1, KANSL1L, KANSL2, KANSL3, KARS1, KAT14, KAT2A, KAT2B, KAT5, KAT6A, KAT6B, KAT7, KAT8,
KATNA1, KATNAL1, KATNB1, KATNBL1, KAZALD1, KAZN, KBTBD2, KBTBD3, KBTBD4, KBTBD6, KBTBD7, KBTBD8, KCNA6, KCNB1, KCNC1, KCNC3, KCND1, KCND2, KCNG3, KCNH1, KCNH2, KCNH4, KCNH6, KCNH8, KCNJ11,
KCNJ4, KCNJ6, KCNK1, KCNK12, KCNK5, KCNK7, KCNN3, KCNQ2, KCNT1, KCTD10, KCTD11, KCTD14, KCTD15, KCTD18, KCTD19, KCTD2, KCTD20, KCTD21, KCTD3, KCTD5, KCTD6, KCTD7, KCTD9, KDELR1, KDELR2,
KDELR3, KDF1, KDM1A, KDM1B, KDM2A, KDM2B, KDM3A, KDM3B, KDM4A, KDM4B, KDM4C, KDM4D, KDM5A, KDM5B, KDM6A, KDM7A, KDM8, KDSR, KEAP1, KGD4, KHDC1, KHDC4, KHDRBS1, KHDRBS3, KHK,
KHNYN, KHSRP, KIAA0232, KIAA0319L, KIAA0513, KIAA0586, KIAA0753, KIAA0825, KIAA1143, KIAA1191, KIAA1217, KIAA1328, KIAA1586, KIAA1671, KIAA1958, KIAA2013, KICS2, KIDINS220, KIF11, KIF12, KIF13A, KIF13B, KIF14, KIF15, KIF16B,
KIF18A, KIF18B, KIF1B, KIF1C, KIF20A, KIF20B, KIF21A, KIF22, KIF23, KIF27, KIF2A, KIF2C, KIF3A, KIF3B, KIF3C, KIF4A, KIF5B, KIF5C, KIF9, KIFAP3, KIFBP, KIFC1, KIFC2, KIFC3, KIRREL3,
KISS1R, KIZ, KLC1, KLC2, KLC4, KLF1, KLF10, KLF11, KLF13, KLF15, KLF16, KLF3, KLF5, KLF6, KLHDC1, KLHDC10, KLHDC3, KLHDC4, KLHDC7A, KLHDC8B, KLHDC9, KLHL11, KLHL12, KLHL17, KLHL18,
KLHL20, KLHL21, KLHL22, KLHL23, KLHL24, KLHL25, KLHL27, KLHL28, KLHL32, KLHL42, KLHL5, KLHL7, KLHL8, KLHL9, KLK13, KLK2, KLKB1, KLLN, KLRG1, KMO, KMT2A, KMT2B, KMT2C, KMT2D, KMT2E,
KMT5A, KMT5B, KMT5C, KNL1, KNOP1, KNSTRN, KNTC1, KPNA1, KPNA2, KPNA3, KPNA4, KPNA5, KPNA6, KPNA7, KPNB1, KPTN, KRABD3, KRABD4, KRABD5, KRAS, KRCC1, KRI1, KRR1, KRT10, KRT10-AS1,
KRT18, KRT39, KRT7, KRT8, KRTAP3-1, KRTAP5-5, KRTCAP2, KRTDAP, KSR1, KTI12, KXD1, KYAT1, KYAT3, KYNU, L3HYPDH, L3MBTL1, L3MBTL2, L3MBTL4, LACTB, LACTB2, LACTBL1, LAMB2, LAMC1, LAMP1, LAMP2,
LAMP3, LAMTOR1, LAMTOR2, LAMTOR3, LAMTOR4, LAMTOR5, LANCL1, LANCL2, LAP3, LAPTM4A, LAPTM4B, LARGE1, LARP1, LARP1B, LARP4, LARP4B, LARP7, LARS1, LARS2, LAS1L, LASP1, LATS1, LATS2, LAX1, LBH,
LBHD1, LBR, LBX2, LCA5, LCA5L, LCK, LCLAT1, LCMT1, LCMT2, LCN10, LCN12, LCN8, LCOR, LCORL, LCP2, LDAH, LDB1, LDHA, LDHD, LDLR, LEAP2, LEKR1, LEMD2, LEMD3, LENG1,
LENG8, LEO1, LEPR, LEPROT, LEPROTL1, LETM1, LETMD1, LFNG, LGALS1, LGALS3BP, LGALS8, LGALSL, LGI4, LGMN, LGR4, LGR5, LHB, LHFPL2, LHFPL4, LHFPL5, LHPP, LHX6, LIAS, LIAT1, LIG1,
LIG3, LIG4, LIMA1, LIMD1, LIME1, LIMK1, LIMK2, LIMS1, LIN28B, LIN37, LIN52, LIN54, LIN7A, LIN7B, LIN7C, LIN9, LINC02693, LINS1, LIPA, LIPC, LIPT1, LIPT2, LITAF, LITAFD, LIX1L,
LLGL1, LLGL2, LLPH, LMAN1, LMAN1L, LMAN2, LMAN2L, LMBR1, LMBR1L, LMBRD1, LMBRD2, LMCD1, LMF1, LMF2, LMLN, LMNA, LMNB1, LMNB2, LMNTD2, LMO2, LMO4, LMO7, LMTK2, LMTK3, LNP1,
LNPEP, LNPK, LOC102724560, LOC102724594, LOC112694756, LOC402624, LOC441493, LOC645967, LOC730098, LONP1, LONP2, LONRF1, LONRF3, LOX, LOXHD1, LOXL3, LPAR6, LPCAT1, LPCAT3, LPCAT4, LPGAT1, LPIN1, LPIN2, LPIN3, LPXN,
LRAT, LRATD2, LRBA, LRCH1, LRCH3, LRCH4, LRG1, LRGUK, LRIF1, LRIG1, LRIG2, LRIG3, LRMDA, LRP1, LRP10, LRP12, LRP2, LRP2BP, LRP3, LRP4, LRPAP1, LRPPRC, LRR1, LRRC1, LRRC14,
LRRC20, LRRC23, LRRC24, LRRC27, LRRC28, LRRC36, LRRC37A3, LRRC37B, LRRC40, LRRC41, LRRC42, LRRC43, LRRC45, LRRC46, LRRC47, LRRC49, LRRC4C, LRRC56, LRRC57, LRRC58, LRRC59, LRRC61, LRRC71, LRRC74B, LRRC75B,
LRRC8A, LRRC8B, LRRC8C, LRRC8D, LRRC8E, LRRCC1, LRRD1, LRRFIP2, LRRIQ3, LRSAM1, LRTOMT, LRWD1, LSAMP, LSG1, LSM1, LSM10, LSM11, LSM12, LSM14A, LSM14B, LSM2, LSM4, LSM5, LSM6, LSM7,
LSM8, LSP1, LSR, LSS, LTA4H, LTAP1, LTB4R2, LTBP1, LTBP2, LTBP3, LTBP4, LTBR, LTC4S, LTN1, LTO1, LTV1, LUC7L, LUC7L2, LUC7L3, LURAP1, LURAP1L, LUZP1, LY6G5C, LYAR, LYL1,
LYN, LYPD5, LYPLA1, LYPLA2, LYPLAL1, LYRM1, LYRM2, LYRM4, LYRM7, LYSET, LYSMD1, LYSMD3, LYZ, LZIC, LZTFL1, LZTR1, LZTS2, LZTS3, M6PR, MAB21L3, MACC1, MACF1, MACO1, MACROD1, MACROH2A1,
MAD1L1, MAD2L1, MAD2L1BP, MAD2L2, MADCAM1, MADD, MAEA, MAF1, MAFA, MAFB, MAFG, MAG, MAGEA12, MAGEB1, MAGED1, MAGEF1, MAGI3, MAGOH, MAGOHB, MAGT1, MAIP1, MAK, MAK16, MALSU1, MAMDC4,
MAML1, MAML2, MAML3, MAMSTR, MAN1A1, MAN1A2, MAN1B1, MAN2A1, MAN2A2, MAN2C1, MANBA, MANBAL, MANEA, MANEAL, MANF, MAP1A, MAP1LC3B, MAP1S, MAP2, MAP2K1, MAP2K2, MAP2K3, MAP2K4, MAP2K5, MAP2K6,
MAP2K7, MAP3K1, MAP3K10, MAP3K11, MAP3K12, MAP3K13, MAP3K14, MAP3K2, MAP3K20, MAP3K3, MAP3K4, MAP3K5, MAP3K6, MAP3K7, MAP3K8, MAP3K9, MAP4, MAP4K1, MAP4K2, MAP4K3, MAP4K4, MAP4K5, MAP7, MAP7D1, MAP7D3,
MAPDA, MAPK1, MAPK11, MAPK13, MAPK14, MAPK1IP1L, MAPK3, MAPK6, MAPK7, MAPK8, MAPK8IP1, MAPK8IP2, MAPK8IP3, MAPK9, MAPKAP1, MAPKAPK2, MAPKAPK3, MAPKAPK5, MAPKBP1, MAPRE1, MAPRE2, MAPRE3, MAPT, MARCHF2, MARCHF3,
MARCHF4, MARCHF5, MARCHF6, MARCHF7, MARCHF8, MARCHF9, MARCKS, MARCKSL1, MARK2, MARK3, MARK4, MARS1, MARS2, MARVELD2, MASP1, MASP2, MAST1, MAST2, MAST3, MAST4, MASTL, MAT1A, MAT2A, MAT2B, MATCAP1,
MATCAP2, MATK, MATN1, MATR3, MAU2, MAX, MAZ, MB, MBD1, MBD2, MBD3, MBD3L1, MBD4, MBD5, MBD6, MBIP, MBL2, MBLAC1, MBLAC2, MBNL1, MBNL2, MBNL3, MBOAT1, MBP, MBTD1,
MBTPS1, MBTPS2, MC5R, MCAM, MCAT, MCCC1, MCCC2, MCEE, MCF2L, MCF2L2, MCFD2, MCIDAS, MCL1, MCM10, MCM3, MCM3AP, MCM4, MCM5, MCM6, MCM7, MCM8, MCM9, MCMBP, MCOLN1, MCPH1,
MCRIP1, MCRIP2, MCRS1, MCTP2, MCU, MCUB, MDC1, MDGA1, MDH1, MDH1B, MDH2, MDK, MDM2, MDM4, MDN1, MDP1, ME1, ME2, ME3, MEA1, MEAF6, MEAK7, MECR, MED1, MED10,
MED11, MED12L, MED13, MED14, MED15, MED16, MED17, MED18, MED19, MED20, MED21, MED22, MED23, MED24, MED25, MED26, MED27, MED28, MED29, MED31, MED4, MED6, MED7, MED8, MED9,
MEF2A, MEF2B, MEF2C, MEF2D, MEGF8, MEGF9, MEIOSIN, MEIS1, MEIS2, MELK, MELTF, MEMO1, MEN1, MEOX1, MEPCE, MERTK, MESD, MET, METAP1, METAP1D, METAP2, METRN, METTL1, METTL13, METTL14,
METTL15, METTL16, METTL17, METTL18, METTL21A, METTL23, METTL25, METTL25B, METTL26, METTL27, METTL2A, METTL2B, METTL3, METTL4, METTL5, METTL6, METTL8, METTL9, MEX3A, MEX3B, MEX3C, MEX3D, MFAP1, MFAP3, MFAP3L,
MFF, MFGE8, MFN1, MFN2, MFSD1, MFSD11, MFSD12, MFSD2B, MGA, MGAT1, MGAT2, MGAT4A, MGAT4B, MGAT5, MGAT5B, MGME1, MGRN1, MGST1, MGST2, MGST3, MIA2, MIA3, MIB1, MIB2, MICAL3,
MICALL2, MICB, MICOS10, MICOS10-NBL1, MICOS13, MICU1, MICU2, MICU3, MIDEAS, MIDN, MIEF1, MIEF2, MIEN1, MIER2, MIF4GD, MIGA1, MIIP, MIMS1, MIMS2, MINDY1, MINDY2, MINDY3, MINPP1, MIOX, MIPEP,
MIPOL1, MIR1915HG, MIS12, MIS18A, MIS18BP1, MISFA, MISO1, MISP3, MITD1, MITF, MIX23, MKI67, MKKS, MKLN1, MKNK1, MKNK2, MKRN1, MKRN2, MKRN3, MKS1, MLEC, MLF1, MLF2, MLH1, MLH3,
MLKL, MLLT1, MLLT10, MLLT6, MLPH, MLST8, MLX, MLXIP, MLXIPL, MLYCD, MMAB, MMACHC, MMADHC, MMD, MMP15, MMRN1, MMS19, MMS22L, MMUT, MNAT1, MND1, MNMIP1, MNS1, MNT, MNX1,
MOAP1, MOB1A, MOB1B, MOB3A, MOB3C, MOB4, MOCOS, MOCS1, MOCS2, MOCS3, MOGAT1, MOGAT3, MOGS, MOK, MON1A, MON1B, MORC2, MORC3, MORF4L1, MORF4L2, MORN1, MORN2, MORN4, MORN5, MOSMO,
MOSPD1, MOSPD2, MOV10, MOV10L1, MPC1, MPC2, MPDU1, MPDZ, MPG, MPHOSPH10, MPHOSPH6, MPHOSPH9, MPI, MPIG6B, MPLKIP, MPND, MPPE1, MPRIP, MPST, MPV17, MPV17L2, MPZL1, MPZL2, MRAP2, MRAS,
MRE11, MRFAP1, MRFAP1L1, MRGBP, MRM1, MRM2, MRM3, MRNIP, MRO, MROH1, MRPL1, MRPL10, MRPL11, MRPL12, MRPL13, MRPL14, MRPL15, MRPL16, MRPL17, MRPL18, MRPL19, MRPL2, MRPL20, MRPL21, MRPL22,
MRPL24, MRPL27, MRPL28, MRPL3, MRPL30, MRPL32, MRPL33, MRPL35, MRPL36, MRPL38, MRPL39, MRPL4, MRPL40, MRPL42, MRPL43, MRPL44, MRPL45, MRPL46, MRPL47, MRPL48, MRPL49, MRPL50, MRPL51, MRPL53, MRPL54,
MRPL55, MRPL57, MRPL58, MRPL9, MRPS10, MRPS11, MRPS12, MRPS14, MRPS15, MRPS16, MRPS17, MRPS18A, MRPS18B, MRPS18C, MRPS2, MRPS21, MRPS22, MRPS23, MRPS24, MRPS25, MRPS26, MRPS27, MRPS28, MRPS30, MRPS31,
MRPS33, MRPS34, MRPS35, MRPS5, MRPS6, MRPS7, MRRF, MRTFA, MRTFB, MRTO4, MSANTD2, MSANTD3, MSH2, MSH3, MSH5, MSI2, MSL1, MSL2, MSL3, MSMO1, MSMP, MSRA, MSRB1, MSRB2, MST1,
MST1R, MSTO1, MT1E, MT1F, MT1X, MT2A, MTA2, MTA3, MTAP, MTARC1, MTBP, MTCH1, MTCH2, MTCL1, MTCL2, MTCP1, MTDH, MTERF1, MTERF2, MTERF3, MTERF4, MTF1, MTF2, MTFP1, MTFR1L,
MTFR2, MTG1, MTG2, MTHFD1, MTHFD1L, MTHFD2, MTHFD2L, MTHFR, MTHFS, MTHFSD, MTIF2, MTIF3, MTLN, MTM1, MTMR10, MTMR12, MTMR14, MTMR2, MTMR4, MTMR9, MTNAP1, MTO1, MTOR, MTPAP, MTPN,
MTR, MTRES1, MTREX, MTRF1, MTRF1L, MTRFR, MTRR, MTSS2, MTTP, MTUS1, MTX1, MTX2, MUC1, MUC13, MUCL1, MUL1, MUS81, MUTYH, MVB12A, MVB12B, MVD, MVK, MX1, MXD1, MXD4,
MXI1, MXRA8, MYADM, MYB, MYBBP1A, MYBL1, MYBL2, MYBPC1, MYC, MYCBP, MYCBP2, MYCL, MYD88, MYDGF, MYEOV, MYF6, MYG1, MYH10, MYH15, MYH9, MYL12A, MYL12B, MYL5, MYL6, MYL6B,
MYLIP, MYLK, MYNN, MYO15A, MYO15B, MYO18A, MYO18B, MYO19, MYO1B, MYO1C, MYO1D, MYO1E, MYO5C, MYO6, MYO7A, MYO9A, MYO9B, MYOF, MYOM1, MYOM3, MYORG, MYPOP, MYRF, MYSM1, MZF1,
MZT1, MZT2A, MZT2B, N4BP1, N4BP2, N4BP2L1, N4BP2L2, N4BP3, NAA15, NAA16, NAA20, NAA25, NAA30, NAA35, NAA38, NAA40, NAA50, NAA60, NAB2, NABP1, NABP2, NACA, NACC1, NADK, NADK2,
NAE1, NAF1, NAGK, NAGLU, NAGPA, NAIF1, NALF2, NAMPT, NANOS1, NANP, NANS, NAP1L1, NAP1L4, NAPA, NAPB, NAPEPLD, NAPG, NARF, NARS1, NASP, NAT1, NAT10, NAT8, NAT9, NAXD,
NAXE, NBAS, NBEA, NBEAL1, NBEAL2, NBL1, NBN, NBPF1, NBPF12, NBPF15, NBPF19, NBR1, NCAPD2, NCAPG, NCAPG2, NCAPH, NCAPH2, NCBP1, NCBP2, NCBP2AS2, NCBP3, NCDN, NCEH1, NCK1, NCKAP1,
NCKAP1L, NCKAP5L, NCKIPSD, NCLN, NCMAP, NCOA1, NCOA2, NCOA3, NCOA4, NCOA5, NCOA6, NCOA7, NCOR1, NCOR2, NCSTN, NDC1, NDC80, NDE1, NDEL1, NDFIP1, NDOR1, NDRG2, NDRG3, NDRG4, NDST1,
NDST2, NDUFA10, NDUFA11, NDUFA12, NDUFA13, NDUFA2, NDUFA3, NDUFA5, NDUFA6, NDUFA7, NDUFA8, NDUFA9, NDUFAB1, NDUFAF1, NDUFAF2, NDUFAF3, NDUFAF4, NDUFAF5, NDUFAF6, NDUFAF7, NDUFAF8, NDUFB1, NDUFB10, NDUFB11, NDUFB2,
NDUFB3, NDUFB5, NDUFB6, NDUFB7, NDUFB8, NDUFB9, NDUFC1, NDUFC2, NDUFC2-KCTD14, NDUFS1, NDUFS2, NDUFS3, NDUFS4, NDUFS5, NDUFS6, NDUFS7, NDUFS8, NDUFV1, NDUFV2, NDUFV3, NECAB2, NECAB3, NECAP1, NECAP2, NECTIN1,
NECTIN2, NEDD1, NEDD4, NEDD4L, NEDD8, NEDD8-MDP1, NEDD9, NEIL1, NEIL2, NEIL3, NEK1, NEK10, NEK11, NEK2, NEK4, NEK5, NEK7, NEK8, NEK9, NELFA, NELFB, NELFCD, NELFE, NEMF, NEMP1,
NEMP2, NENF, NEO1, NES, NET1, NEU1, NEU3, NEU4, NEURL2, NEURL3, NF1, NF2, NFAT5, NFATC2IP, NFATC3, NFATC4, NFE2, NFE2L1, NFE2L2, NFIA, NFIB, NFIC, NFIL3, NFIX, NFKB1,
NFKB2, NFKBIA, NFKBIB, NFKBID, NFKBIL1, NFKBIZ, NFS1, NFU1, NFX1, NFXL1, NFYA, NFYB, NFYC, NGDN, NGEF, NGFR, NGLY1, NGRN, NHEJ1, NHERF1, NHERF2, NHLRC1, NHLRC2, NHLRC3, NHP2,
NHSL1, NHSL3, NIBAN1, NIBAN2, NICN1, NID1, NIF3L1, NIFK, NIN, NINJ1, NIP7, NIPA1, NIPA2, NIPAL1, NIPAL3, NIPBL, NIPSNAP2, NIPSNAP3A, NISCH, NIT1, NIT2, NKAIN1, NKAIN4, NKAP, NKAPD1,
NKD1, NKIRAS1, NKIRAS2, NKPD1, NKRF, NKTR, NKX2-1, NKX3-1, NKX3-2, NLE1, NLGN2, NLK, NLN, NLRC4, NLRC5, NLRP12, NLRX1, NMBR, NMD3, NME1, NME2, NME3, NME4, NME6, NME7,
NMI, NMNAT1, NMNAT3, NMRAL1, NMT1, NMT2, NMU, NMUR1, NOA1, NOAZFP, NOB1, NOC2L, NOC3L, NOC4L, NOCT, NOD1, NODAL, NOL10, NOL11, NOL12, NOL3, NOL4L, NOL6, NOL7, NOL8,
NOL9, NOLC1, NOM1, NOMO1, NOMO2, NOMO3, NOP10, NOP14, NOP16, NOP2, NOP53, NOP56, NOP58, NOP9, NOS1AP, NOS3, NOSIP, NOTCH1, NOTCH2NLA, NOTUM, NOXA1, NOXO1, NPAT, NPC1, NPC1L1,
NPC2, NPDC1, NPHP1, NPHP3, NPHP4, NPIPB2, NPL, NPLOC4, NPM1, NPM2, NPM3, NPPB, NPR1, NPR3, NPRL2, NPRL3, NPTN, NPTX1, NPW, NQO1, NQO2, NR0B2, NR1D1, NR1D2, NR1H2,
NR1H3, NR1I3, NR2C1, NR2C2, NR2C2AP, NR2F1, NR2F2, NR2F6, NR3C1, NR3C2, NR4A1, NR4A2, NR4A3, NR6A1, NRARP, NRAS, NRBP1, NRBP2, NRDC, NRDE2, NREP, NRF1, NRIP1, NRIP3, NRL,
NRM, NRN1L, NRP1, NRSN2, NRTN, NSA2, NSD2, NSD3, NSFL1C, NSG2, NSL1, NSMAF, NSMCE1, NSMCE2, NSMCE3, NSMCE4A, NSMF, NSRP1, NSUN2, NSUN3, NSUN4, NSUN5, NSUN6, NT5C3A, NT5DC1,
NT5DC2, NT5DC3, NT5E, NT5M, NTAN1, NTAQ1, NTHL1, NTMT1, NTN4, NTNG2, NTPCR, NTRK1, NUAK2, NUB1, NUBP1, NUBP2, NUBPL, NUCB1, NUCB2, NUCKS1, NUCLEOLIN, NUDC, NUDCD1, NUDCD2, NUDCD3,
NUDT1, NUDT12, NUDT13, NUDT15, NUDT16, NUDT16L1, NUDT17, NUDT18, NUDT19, NUDT21, NUDT22, NUDT3, NUDT4, NUDT4B, NUDT5, NUDT6, NUDT7, NUDT8, NUDT9, NUF2, NUFIP1, NUFIP2, NUMA1, NUMB, NUP107,
NUP133, NUP153, NUP155, NUP160, NUP188, NUP205, NUP210, NUP214, NUP35, NUP37, NUP42, NUP43, NUP50, NUP54, NUP58, NUP62, NUP62CL, NUP85, NUP88, NUP93, NUP98, NUPR1, NUS1, NUSAP1, NUTF2,
NUTM1, NVL, NXF1, NXN, NXT1, NXT2, NYAP1, OAF, OARD1, OAS1, OAS3, OASL, OAT, OAZ1, OAZ2, OBI1, OBSCN-AS1, OBSL1, OCEL1, OCIAD1, OCLN, OCRL, ODAD1, ODAD3, ODAD4,
ODC1, ODF2L, ODR4, OFD1, OGDH, OGDHL, OGFOD1, OGFOD2, OGFOD3, OGFR, OGG1, OGT, OIP5, OLA1, OLFM1, OLFM2, OLFML3, OMA1, ONECUT1, ONECUT2, OPA1, OPA3, OPHN1, OPLAH, OPRM1,
OR2AT4, OR2G2, OR2M2, OR52N2, ORAI1, ORAI3, ORC1, ORC2, ORC3, ORC4, ORC5, ORC6, ORM1, ORM2, ORMDL1, ORMDL2, ORMDL3, OS9, OSBP, OSBP2, OSBPL10, OSBPL11, OSBPL2, OSBPL3, OSBPL6,
OSBPL7, OSBPL8, OSBPL9, OSCAR, OSCP1, OSER1, OSGEP, OSGEPL1, OSGIN1, OSM, OSMR, OSR2, OST4, OTOP2, OTUB1, OTUB2, OTUD3, OTUD4, OTUD5, OTUD6B, OTUD7A, OTUD7B, OTULIN, OTX1, OVCA2,
OVGP1, OXA1L, OXLD1, OXNAD1, OXR1, OXSM, OXSR1, OXTR, P2RX4, P2RX6, P3H1, P3H3, P3H4, P4HA1, P4HB, PA2G4, PAAF1, PAAT, PABIR1, PABIR2, PABIR3, PABPC1, PABPC1L, PABPC4, PABPN1,
PACC1, PACRG, PACRGL, PACSIN2, PACSIN3, PAF1, PAFAH1B1, PAFAH1B2, PAFAH1B3, PAFAH2, PAGR1, PAH, PAICS, PAIP2, PAK1, PAK1IP1, PAK2, PAK4, PALB2, PALM, PALM2AKAP2, PALM3, PALMD, PALS1, PAM,
PAM16, PAN2, PAN3, PANK1, PANK2, PANK3, PANK4, PANO1, PANX1, PAOX, PAPOLA, PAPOLG, PAPSS1, PAQR3, PAQR4, PAQR9, PARD3B, PARD6A, PARD6B, PARG, PARK7, PARL, PARN, PARP1, PARP10,
PARP11, PARP12, PARP14, PARP16, PARP2, PARP3, PARP4, PARP9, PARPBP, PARS2, PASK, PATL1, PATL2, PATZ1, PAWR, PAXBP1, PAXIP1, PAXX, PBDC1, PBK, PBLD, PBRM1, PBX1, PBX2, PBXIP1,
PC, PCBD1, PCBD2, PCBP1, PCBP2, PCBP4, PCCA, PCCB, PCDH1, PCDH15, PCDH9, PCDHB13, PCDHB16, PCDHB2, PCDHB6, PCDHGB1, PCDHGB4, PCED1A, PCED1B, PCF11, PCGF1, PCGF2, PCGF3, PCGF5, PCGF6,
PCID2, PCIF1, PCK1, PCLAF, PCLO, PCM1, PCMT1, PCMTD1, PCMTD2, PCNA, PCNP, PCNT, PCNX1, PCNX3, PCNX4, PCSK1, PCSK4, PCSK7, PCSK9, PCTP, PCYOX1, PCYT1A, PCYT2, PDAP1, PDCD10,
PDCD11, PDCD2, PDCD2L, PDCD4, PDCD5, PDCD6, PDCD7, PDCL, PDCL3, PDE11A, PDE12, PDE1B, PDE3B, PDE4A, PDE4C, PDE4DIP, PDE5A, PDE6D, PDE7A, PDE8A, PDE9A, PDF, PDGFB, PDGFRA, PDGFRB,
PDHA1, PDHB, PDHX, PDIA3, PDIA4, PDIA5, PDIA6, PDIK1L, PDK1, PDK2, PDK3, PDK4, PDLIM1, PDLIM2, PDLIM5, PDLIM7, PDP2, PDPR, PDRG1, PDS5A, PDS5B, PDSS1, PDSS2, PDXDC1, PDXK,
PDXP, PDZD11, PDZD7, PDZD8, PDZD9, PDZK1, PDZK1IP1, PEA15, PEAK1, PEAK3, PEAR1, PEBP1, PECR, PEDS1, PEDS1-UBE2V1, PEF1, PEG10, PEG3, PELI1, PELP1, PEMT, PER1, PER2, PER3, PERP,
PES1, PET100, PET117, PEX1, PEX10, PEX11B, PEX11G, PEX12, PEX13, PEX14, PEX16, PEX19, PEX26, PEX3, PEX39, PEX5L, PEX6, PEX7, PFAS, PFDN1, PFDN2, PFDN4, PFDN5, PFDN6, PFKFB1,
PFKFB2, PFKFB3, PFKFB4, PFKL, PFKM, PFKP, PFN1, PFN2, PFN4, PGAM1, PGAM5, PGAP1, PGAP2, PGAP3, PGAP4, PGAP6, PGBD1, PGBD2, PGBD3, PGBD4, PGBD5, PGCKA1, PGD, PGGHG, PGGT1B,
PGK1, PGLS, PGM2, PGM2L1, PGM3, PGP, PGPEP1, PGR, PGRMC1, PGRMC2, PGS1, PHACTR1, PHACTR2, PHACTR4, PHAF1, PHAX, PHB1, PHB2, PHC2, PHETA1, PHF1, PHF10, PHF11, PHF12, PHF13,
PHF19, PHF20, PHF20L1, PHF21A, PHF23, PHF3, PHF5A, PHF6, PHF7, PHF8, PHGDH, PHIP, PHKA2, PHKB, PHKG1, PHKG2, PHLDA1, PHLDA2, PHLDB1, PHLDB2, PHLDB3, PHLPP1, PHOSPHO1, PHOSPHO2, PHPT1,
PHRF1, PHTF1, PHTF2, PHYH, PHYHIPL, PI4K2A, PI4KA, PI4KB, PIAS1, PIAS3, PIAS4, PIBF1, PICALM, PICK1, PIDD1, PIERCE1, PIERCE2, PIEZO1, PIGA, PIGB, PIGBOS1, PIGC, PIGF, PIGG, PIGH,
PIGK, PIGL, PIGM, PIGO, PIGQ, PIGT, PIGU, PIGV, PIGW, PIGY, PIGZ, PIH1D1, PIK3C2A, PIK3C2B, PIK3C3, PIK3CA, PIK3CB, PIK3CG, PIK3IP1, PIK3R1, PIK3R2, PIK3R3, PIK3R4, PIK3R5, PIKFYVE,
PIM1, PIM2, PIM3, PIN1, PINK1, PINX1, PIP4K2B, PIP4K2C, PIP4P1, PIP4P2, PIP5K1B, PIPOX, PISD, PITHD1, PITPNA, PITPNC1, PITPNM1, PITRM1, PITX2, PIWIL2, PIWIL4, PJA1, PJA2, PJVK, PKD1L2,
PKD2, PKDCC, PKHD1, PKIB, PKIG, PKLR, PKM, PKMYT1, PKN1, PKN2, PKN3, PKNOX1, PKP2, PKP3, PKP4, PLA1A, PLA2G12A, PLA2G15, PLA2G4D, PLA2G6, PLAA, PLAAT4, PLAC8, PLAG1, PLAGL1,
PLAGL2, PLBD2, PLCB1, PLCB3, PLCD1, PLCD3, PLCG1, PLCG2, PLCH1, PLCXD1, PLCXD2, PLD3, PLD6, PLEC, PLEKHA1, PLEKHA2, PLEKHA3, PLEKHA4, PLEKHA6, PLEKHA7, PLEKHA8, PLEKHB1, PLEKHB2, PLEKHF1, PLEKHG2,
PLEKHG3, PLEKHG4, PLEKHG5, PLEKHH1, PLEKHH2, PLEKHJ1, PLEKHM1, PLEKHM2, PLEKHM3, PLEKHO2, PLG, PLGRKT, PLIN2, PLK1, PLK2, PLK3, PLK4, PLLP, PLOD1, PLOD2, PLOD3, PLPBP, PLPP5, PLPP6, PLPP7,
PLPPR3, PLRG1, PLS1, PLS3, PLSCR1, PLSCR4, PLXDC1, PLXNB1, PLXNB2, PLXNB3, PLXNC1, PLXND1, PMAIP1, PMEL, PMFBP1, PML, PMM1, PMM2, PMPCA, PMPCB, PMS2, PMVK, PNCK, PNISR, PNKD,
PNMA1, PNMT, PNN, PNO1, PNPLA3, PNPLA4, PNPLA6, PNPLA7, PNPLA8, PNPO, PNPT1, PNRC1, PNRC2, POC1A, POC1B, POC1B-GALNT4, POC5, PODXL2, POFUT1, POFUT3, POFUT4, POGK, POGLUT1, POGLUT2, POGZ,
POLA1, POLA2, POLB, POLD3, POLD4, POLDIP2, POLDIP3, POLE, POLE2, POLE3, POLE4, POLG, POLG2, POLH, POLI, POLK, POLL, POLM, POLN, POLQ, POLR1A, POLR1B, POLR1C, POLR1E, POLR1F,
POLR1G, POLR1H, POLR2A, POLR2B, POLR2C, POLR2D, POLR2E, POLR2F, POLR2G, POLR2H, POLR2I, POLR2J, POLR2J3, POLR2K, POLR2L, POLR2M, POLR3A, POLR3B, POLR3C, POLR3D, POLR3E, POLR3F, POLR3G, POLR3GL, POLR3H,
POLR3K, POLRMT, POM121, POM121C, POM121L2, POMGNT2, POMK, POMP, POMT1, POMT2, PON2, POP1, POP4, POP7, POR, POT1, POTEF, POU2AF1, POU2AF3, POU2F1, POU2F2, POU3F2, POU4F1, POU6F1, PPA1,
PPA2, PPAN, PPARD, PPARG, PPARGC1A, PPARGC1B, PPAT, PPCDC, PPDPF, PPEF1, PPFIA1, PPFIA3, PPFIA4, PPFIBP1, PPFIBP2, PPHLN1, PPIA, PPIB, PPIC, PPID, PPIF, PPIG, PPIH, PPIL2, PPIL3,
PPIL4, PPIL6, PPIP5K2, PPM1A, PPM1B, PPM1D, PPM1F, PPM1G, PPM1H, PPM1J, PPM1K, PPM1L, PPM1M, PPM1N, PPME1, PPOX, PPP1CA, PPP1CB, PPP1CC, PPP1R10, PPP1R11, PPP1R12A, PPP1R12B, PPP1R12C, PPP1R13L,
PPP1R14A, PPP1R14B, PPP1R14D, PPP1R15A, PPP1R15B, PPP1R16A, PPP1R2, PPP1R21, PPP1R26, PPP1R35, PPP1R37, PPP1R3B, PPP1R3D, PPP1R3E, PPP1R3F, PPP1R7, PPP1R8, PPP1R9B, PPP2CA, PPP2CB, PPP2R1A, PPP2R1B, PPP2R2A, PPP2R3B, PPP2R3C,
PPP2R5A, PPP2R5B, PPP2R5C, PPP2R5D, PPP2R5E, PPP3CB, PPP3CC, PPP3R1, PPP4C, PPP4R1, PPP4R3A, PPP4R3B, PPP5C, PPP5D1P, PPP6C, PPP6R1, PPP6R2, PPP6R3, PPRC1, PPT1, PPT2, PPTC7, PPWD1, PRADC1, PRAME,
PRC1, PRCC, PRCP, PRDM1, PRDM10, PRDM11, PRDM14, PRDM15, PRDM2, PRDM4, PRDX1, PRDX2, PRDX3, PRDX4, PRDX5, PRDX6, PREB, PRELID2, PRELID3A, PREP, PREPL, PREX1, PRH1, PRICKLE3, PRICKLE4,
PRIM1, PRIM2, PRIMPOL, PRKAA1, PRKAB1, PRKAB2, PRKAG1, PRKAG2, PRKAR1A, PRKAR2A, PRKAR2B, PRKCA, PRKCD, PRKCE, PRKCH, PRKCI, PRKCQ, PRKCSH, PRKCZ, PRKD2, PRKD3, PRKDC, PRKN, PRKRA, PRKRIP1,
PRKX, PRLHR, PRLR, PRMT1, PRMT2, PRMT2IP, PRMT3, PRMT5, PRMT6, PRMT7, PRMT9, PRND, PRNP, PRODH2, PROKR1, PRORP, PROS1, PROSER1, PROSER3, PROX1, PRP4K, PRPF18, PRPF19, PRPF3, PRPF31,
PRPF38A, PRPF38B, PRPF39, PRPF4, PRPF40A, PRPF40B, PRPF6, PRPSAP1, PRPSAP2, PRR11, PRR12, PRR14, PRR14L, PRR3, PRR36, PRR4, PRR5, PRR7, PRRC2A, PRRC2B, PRRC2C, PRRG2, PRRG4, PRRT1, PRRT1B,
PRRT3, PRSS16, PRSS21, PRSS27, PRSS35, PRSS48, PRTG, PRUNE1, PRUNE2, PRXL2A, PRXL2B, PRXL2C, PSAP, PSAT1, PSCA, PSD, PSD3, PSD4, PSEN1, PSENEN, PSIP1, PSMA1, PSMA2, PSMA3, PSMA4,
PSMA5, PSMA6, PSMA7, PSMB1, PSMB10, PSMB2, PSMB3, PSMB4, PSMB5, PSMB6, PSMB7, PSMB8, PSMB9, PSMC1, PSMC2, PSMC3, PSMC3IP, PSMC4, PSMC5, PSMD1, PSMD10, PSMD11, PSMD12, PSMD13, PSMD14,
PSMD2, PSMD3, PSMD4, PSMD5, PSMD6, PSMD7, PSMD8, PSMD9, PSME1, PSME2, PSME3, PSME3IP1, PSME4, PSMF1, PSMG1, PSMG2, PSMG3, PSMG4, PSORS1C1, PSPC1, PSPH, PSRC1, PSTK, PSTPIP1, PTAR1,
PTBP1, PTBP2, PTBP3, PTCD1, PTCD2, PTCD3, PTCH1, PTDSS1, PTDSS2, PTEN, PTER, PTGER1, PTGER3, PTGES2, PTGES3, PTGES3L, PTGFRN, PTGR3, PTK2, PTK2B, PTK6, PTK7, PTMA, PTMS, PTOV1,
PTP4A2, PTP4A3, PTPA, PTPDC1, PTPMT1, PTPN1, PTPN11, PTPN12, PTPN14, PTPN18, PTPN2, PTPN23, PTPN4, PTPN6, PTPN7, PTPN9, PTPRA, PTPRG, PTPRH, PTPRK, PTPRM, PTPRN, PTPRS, PTPRU, PTRH1,
PTRH2, PTRHD1, PTS, PTTG1, PTTG1IP, PUF60, PUM1, PUM2, PUM3, PURA, PURB, PURG, PUS1, PUS10, PUS3, PUS7, PUS7L, PUSL1, PVRIG, PWP1, PWP2, PWWP2A, PWWP2B, PWWP3A, PXDC1,
PXK, PXMP2, PXN, PXT1, PXYLP1, PYCR2, PYGB, PYGL, PYGO2, PYM1, PYROXD1, PYROXD2, PYURF, QARS1, QKI, QNG1, QPCT, QPCTL, QRICH1, QRSL1, QSER1, QSOX1, QTGAL, QTMAN, QTRT1,
QTRT2, R3HCC1, R3HCC1L, R3HDM1, R3HDM2, RAB10, RAB11A, RAB11B, RAB11FIP1, RAB11FIP3, RAB11FIP5, RAB12, RAB13, RAB14, RAB17, RAB18, RAB19, RAB1A, RAB1B, RAB20, RAB21, RAB23, RAB26, RAB27A, RAB29,
RAB2B, RAB30, RAB31, RAB32, RAB33B, RAB34, RAB36, RAB37, RAB39A, RAB3A, RAB3C, RAB3D, RAB3GAP2, RAB3IL1, RAB3IP, RAB40B, RAB40C, RAB42, RAB43, RAB4B, RAB5A, RAB5B, RAB5C, RAB5IF, RAB6A,
RAB7A, RAB8A, RAB8B, RABAC1, RABEP1, RABEPK, RABGAP1, RABGAP1L, RABGEF1, RABGGTA, RABGGTB, RABL2A, RABL2B, RABL6, RAC1, RAC3, RACGAP1, RAD1, RAD17, RAD18, RAD21, RAD23A, RAD23B, RAD50, RAD51,
RAD51AP1, RAD51B, RAD51D, RAD52, RAD54B, RAD54L, RAD9A, RAD9B, RADIL, RAF1, RAG1, RAI14, RALA, RALB, RALBP1, RALGAPA1, RALGAPA2, RALGAPB, RALGDS, RALGPS2, RALY, RAMAC, RAMP1, RAN, RANBP1,
RANBP10, RANBP2, RANBP3, RANBP6, RANBP9, RANGAP1, RAP1B, RAP1GAP, RAP1GAP2, RAP1GDS1, RAP2A, RAP2B, RAP2C, RAPGEF1, RAPGEF3, RAPGEF5, RAPGEF6, RAPH1, RARA, RARS1, RARS2, RASA1, RASAL2, RASD1, RASGEF1C,
RASGRF1, RASGRP3, RASIP1, RASL10B, RASL11A, RASSF4, RASSF5, RASSF7, RAVER1, RAVER2, RB1, RBAK, RBAK-RBAKDN, RBBP4, RBBP5, RBBP6, RBBP8, RBBP9, RBCK1, RBFOX2, RBIS, RBKS, RBL1, RBL2, RBM10,
RBM12, RBM12B, RBM14, RBM15, RBM15B, RBM17, RBM18, RBM19, RBM22, RBM23, RBM24, RBM25, RBM26, RBM27, RBM28, RBM3, RBM33, RBM34, RBM38, RBM39, RBM4, RBM41, RBM42, RBM43, RBM45,
RBM47, RBM48, RBM4B, RBM5, RBM6, RBM7, RBM8A, RBMS1, RBMS2, RBMX, RBMXL1, RBP4, RBP5, RBPJ, RBPMS, RBSN, RBX1, RC3H1, RC3H2, RCAN1, RCAN3, RCBTB1, RCBTB2, RCC1, RCC1L
